Organism: Mus musculus (genes given as human orthologs)
Source: Harmonizome dataset MPO Gene-Phenotype Associations
Set type: phenotype
Association: gene-phenotype associations from phenotyping studies of knockout mice
Measurement: association by various assays depending on phenotype

Genes (13):
- AGTPBP1 (ATP/GTP binding carboxypeptidase 1)
- ATOH7 (atonal bHLH transcription factor 7)
- BARHL2 (BarH like homeobox 2)
- BHLHE22 (basic helix-loop-helix family member e22)
- CDKN1B (cyclin dependent kinase inhibitor 1B)
- DSCAML1 (DS cell adhesion molecule like 1)
- FOXN4 (forkhead box N4)
- GDF11 (growth differentiation factor 11)
- LAMB2 (laminin subunit beta 2)
- NTRK2 (neurotrophic receptor tyrosine kinase 2)
- POU4F2 (POU class 4 homeobox 2)
- PTF1A (pancreas associated transcription factor 1a)
- RORB (RAR related orphan receptor B)

Gene set: abnormal amacrine cell number
anomaly in the number of one of the three types of interneurons found in the inner nuclear layer of the mature retina; they integrate, modulate, and interpose a temporal domain in the visual message presented to the retinal ganglion cells, with which they synapse in the inner plexiform layer (Mammalian Phenotype Ontology, MP_0008104)
Link: http://www.informatics.jax.org/searches/Phat.cgi?id=MP:0008104
